Gene list: LINC01706
Species: Homo sapiens
Database: Enrichr library lncHUB lncRNA Co-Expression
Set type: genes whose expression correlates most with the named gene across public RNA-seq samples
Resource: https://amp.pharm.mssm.edu/lnchub/

Genes (100):
ACAD11, ADGRL4, ADSS1, AGBL3, ALPK2, ANGPT2, ANGPTL4, ANKRD33B, ANXA4, ARHGAP42, ARHGEF28, ASPA, AVPR1B, BIVM, BNIP3, BNIP3L, CDH6, CDK18, CLEC18A, CLEC18B, CLEC18C, CNDP2, COL23A1, COXFA4L2, CRYZ,
CUBN, CYP2J2, DAB2, EGLN3, ENPEP, ENPP3, EPB41L4A, ESM1, EXOC3L2, FBXL5, FBXO16, FBXO17, FLT1, FOXJ3, GAL3ST1, GALNT14, GPR4, HAVCR1, HILPDA, HPCAL1, INSIG2, INSR, KANSL1L, KDR, KRABD3,
KSR1, LEPROTL1, LRP2, MYO9A, MYOCOS, NPHP3-ACAD11, NPR3, NRP1, PECAM1, PFKP, PHKA2, PLEKHA1, PLIN2, PLVAP, POFUT4, PREPL, PRKAA2, QRFPR, RCBTB2, SEC14L6, SEMA5B, SLC15A4, SLC16A12, SLC16A4, SLC17A3,
SLC22A2, SLC22A5, SLC28A1, SLC3A1, SLC47A1, SLC5A10, SLC6A13, SLC6A3, SLCO4C1, SMPDL3A, ST8SIA4, TAL2, TCN2, TLR3, TM4SF18, TMEM140, TMEM37, TNFAIP6, TNIP1, UBA5, UGT2A3, VCAM1, ZNF320, ZNF395, ZNF611
